GOBP_NUCLEOTIDE_SUGAR_BIOSYNTHETIC_PROCESS
Mus musculus, MSigDB 2026.2.Mm, GO biological process

nucleotide-sugar biosynthetic process

Exact source: GO:0009226

Members (28):
Amdhd2, Cmas, Fcsk, Fpgt, Fuom, Gfpt1, Gfpt2, Gfus, Gmds, Gmppa, Gmppb, Gne, Gnpda1, Gnpda2, Gnpnat1, Hk1, Mpi, Nagk, Nanp, Nans, Pgm3, Pmm1, Pmm2, Slc35c1, Uap1,
Uap1l1, Ugdh, Uxs1
